Organism: Gallus gallus
Source: Gene Ontology annotations
Aspect: biological process
Evidence codes: IEA electronic annotation; ISA sequence alignment; ISS sequence or structural similarity

Genes annotated directly (3):
- NOTCH2 (notch 2): involved in, IEA
- TGFB2 (transforming growth factor beta 2): involved in, ISS; IEA; ISA PMID:10401723
- TGFB3 (transforming growth factor beta 3): involved in, IEA; ISS

GO term: salivary gland morphogenesis
The process in which the anatomical structures of the salivary gland are generated and organized.
Identifier: GO:0007435
Parent terms: is a gland morphogenesis; part of salivary gland development
